Gene list: hsa-miR-4764-3p
Species: Homo sapiens
Database: Harmonizome dataset TargetScan Predicted Nonconserved microRNA Targets
Link: http://www.targetscan.org/cgi-bin/targetscan/vert_70/targetscan.cgi?mirg=hsa-miR-4764-3p
Set type: microRNA
Association: target gene-microRNA associations predicted using nonconserved miRNA seed sequences
Measurement: association by computational motif search

Genes (270):
PCMTD1, FABP5, WASF1, TARS1, EXOSC3, FKBP3, ENTHD1, TRIM68, SOX30, SNX24, PLAAT2, HLA-DRB1, EPDR1, LAMB1, PDK2, TNFRSF10A, HLA-DRB4, OSBPL6, YIF1B, BDH2, AEBP2, PHETA2, ACOT12, MAGEE2, AASDHPPT,
FBXO42, TBC1D1, LOC200726, ZNHIT3, MS4A6A, SNRPD1, RELL1, PRAME, C11orf52, CHRFAM7A, ARIH1, FAM120C, PPP1R3F, SSPN, CECR2, SNRNP48, CCNK, ZNF215, MTG1, NDUFB4, KLF17, RBFA, COL6A6, BMP6, SOS1,
HLA-DPB1, SFTPA1, MSI2, MAD2L1, CYP1B1, CIP2A, KIAA0753, ZC3HAV1, TREM1, C1orf141, IL13RA1, RNGTT, HUWE1, AKR1A1, COA5, MCTP2, FGF9, CAPRIN1, SPINK2, PRPSAP1, COL9A2, NMNAT1, DCAF17, ZNF765, SFRP4,
GPRASP3, CALB1, RXFP3, CCDC112, ATXN7L1, GFRA1, ETV3, INSIG1, TTI2, LRIG3, STAU2, GM2A, P2RY6, MFN2, RWDD4, HLA-DMB, PDK4, TC2N, TCTN3, DHCR24, PON2, F8, ZC3H15, KCNMA1, SGCG,
MIGA1, CAMK1G, NFYA, TMEM97, MAP9, PTK2, SPRING1, AMPD3, ALK, FGFR2, LEP, PRKAB2, ST8SIA1, PSD3, CTSS, CYBB, SERPINB8, GATAD2A, ADORA1, KLHDC10, C19orf44, BPNT1, MOB3C, PTPN13, RPIA,
WHAMM, SYNPO2, RUFY2, SBSPON, TTLL2, SPATA6, SPEG, CFAP221, PZP, ZNF274, DYNC2H1, BSPRY, JDP2, RAPGEF4, ZFP2, HOOK1, FAM153B, HES6, PCDHB14, RAB6C, ESCO2, UNKL, NT5C1B-RDH14, RDH14, ADRB3,
LYPLAL1, SYNJ2BP, GPX5, AP1G1, RBM3, FLRT3, SAFB, ARAP2, TIMM23, FEM1C, OXNAD1, SDAD1, FGD6, LIN54, CLIC5, KLHL8, CCDC88A, XK, DACH2, DAB2, TMEM232, KAT6B, ZNF607, LURAP1, PIGN,
ZDHHC2, PPP2R5E, GSR, CAT, UEVLD, SPATA6L, MAVS, AEN, DISC1, RNASEH2B, ABCG2, IFT46, RELCH, TIAM1, RMI2, HDAC6, EPHA4, CBX7, MAPK1IP1L, RIOK1, IFNK, ACP1, KICS2, STEAP4, VPS41,
CCSAP, TRAPPC10, SLC39A3, KPNB1, SATB2, TDRD5, CREBL2, SEPTIN14, TNFAIP2, LUZP4, MSS51, SENP7, NEK6, EIF5A2, MCF2L2, OSR2, AKR1E2, VIT, CLINT1, VPS13D, CTSO, EEF1A1, BTN3A2, SEMA4D, C16orf46,
TAF8, UQCC6, TMEM116, PRAMEF19, FRAT1, ASXL1, DMAC1, THAP1, UBXN10, TBC1D30, HRNR, NID1, ANAPC7, CAPZA2, SLC7A8, GGCT, GDPD1, LOC391003, C11orf58, SNTB1, IQCC, RRAGB, PBOV1, PLCB4, SLC5A8,
SLC30A4, CDK8, CCDC198, ZNF181, HYAL1, DCP1A, EPM2A, TMEM39A, CATSPERT, ZBED8, GDA, CREBRF, ARHGAP22, CHRNA7, TENT4B, PLA2G4D, SHROOM3, GUCY1A1, CAB39, MEGF10
